Gene set: PMC10969083__F6
Species: Homo sapiens
Database: Harmonizome dataset PFOCR Pathway Figure Associations 2024
Description: Low-Salt Diet Regulates the Metabolic and Signal Transduction Genomic Fabrics, and Remodels the Cardiac Normal and Chronic Pathological Pathways (Pathway Figure Optical Character Recognition, )
Study: PMC10969083
Link: https://pfocr.wikipathways.org/figures/PMC10969083__F6.html
Set type: pathway
Association: protein-pathway associations extracted from figures in published literature
Measurement: association by literature curation

Genes (50):
ACE, AKT2, AKT3, BDKRB2, C3, CALR, CASP8, CD247, CD3D, CD3E, CFLAR, CHUK, FADD, FAS, FOS, GNA15, GNAI1, GNAI2, GNAI3, GNAQ, GNAS, IFNG, IFNGR1, IFNGR2, IKBKB,
IKBKG, IL6, IRAK4, JUN, MAP2K4, MAPK9, MYD88, NOS2, PIK3CA, PLCB3, PLCB4, PPP2CA, PPP2CB, PPP2R2A, PPP2R2B, PPP2R2D, RELA, SMAD2, TGFB2, TGFB3, TGFBI, TGFBR1, TGFBR2, TNF, TRAF6
